phosphatidylethanolamine metabolic process (GO:0046337)
Caenorhabditis elegans, WormEnrichr library GO Biological Process AutoRIF Predicted zscore

Set type: genes predicted for the term from their co-expression with genes already linked to it

Genes (200):
aagr-1, aagr-2, abt-4, ace-2, acer-1, acl-7, adah-1, ads-1, adt-2, alh-8, ampd-1, asm-2, asp-5, asp-6, atn-1, azin-1, B0303.11, B0546.3, bar-1, bcat-1, brp-1, C05C12.4, C18B2.5, C31H5.6, C32F10.4,
C44H9.5, C49A9.6, C54D10.3, cah-3, camt-1, catp-7, ccg-1, ceh-18, cest-26, cest-32, clh-1, clp-4, cpna-1, cpz-2, crim-1, csq-1, cyp-33C7, dct-6, del-6, dlk-1, drh-2, egl-10, egl-8, exc-15, F25E5.8,
F26A3.4, F32B5.6, F35C8.5, F37C4.5, F40F8.5, F42G2.2, F46G10.2, F46H5.7, F55H12.3, F56D5.6, F56F10.1, far-8, fard-1, fat-2, fat-3, fat-4, fat-6, fbl-1, fbxl-1, fshr-1, fut-1, gba-1, gcp-2.1, gcy-28, gei-1,
ges-1, glt-1, got-1.2, gpd-3, gpdh-3, gta-1, gtl-1, haf-4, haf-9, hir-1, hlh-11, hmit-1.3, hpd-1, hpo-34, hum-8, idhg-2, ifb-2, ifo-1, inx-16, ipgm-1, ipla-7, itr-1, itx-1, K02D10.1, K02F3.2,
K03A11.5, K07E3.4, K09E9.1, K11D9.3, kcc-2, klf-1, klp-4, kola-2, kola-5, lec-5, lfe-2, lim-9, lys-8, math-26, math-3, mlc-2, mop-25.1, mrp-1, ncr-1, ncs-2, ncx-2, nep-2, nhr-126, nhr-27, nhr-5,
nhx-8, nkb-1, nkb-3, ogdh-1, pbo-4, pcp-1, pde-6, pept-3, pes-7, pfas-1, pgp-11, pgp-3, pho-4, plc-2, pmt-1, pod-2, ppm-2, prdh-1, ptr-13, ptr-21, ptr-24, ptr-8, pxl-1, R07E3.1, rpl-7,
rskn-2, saeg-1, scav-1, sma-10, sma-4, smp-2, snf-3, spig-11, spl-3, spp-14, srdh-1, srlf-32, str-176, strt-10, swt-1, T01E8.1, T02C5.1, T08B1.1, T10B5.7, T19D12.2, T19D12.6, T21C9.6, T28F3.8, tax-6, tbc-14,
tep-1, tpi-1, tps-1, tps-2, trak-1, tre-3, tric-1B.1, ttr-46, tyr-4, unk-1, vha-6, Y102A11A.3, Y32F6A.4, Y43C5A.2, Y47G6A.5, Y49E10.16, Y51A2D.13, Y54F10AM.8, Y70G10A.3, Y71G10AR.4, Y73B6BL.31, zipt-2.1, ZK121.2, ZK1290.13, zmp-4
